GO term: sarcomere organization
Species: Danio rerio
Database: Gene Ontology annotations
Description: The myofibril assembly process that results in the organization of muscle actomyosin into sarcomeres. The sarcomere is the repeating unit of a myofibril in a muscle cell, composed of an array of overlapping thick and thin filaments between two adjacent Z discs.
Identifier: GO:0045214
Synonyms: sarcomere alignment; sarcomere organisation
Parent terms: is a actomyosin structure organization; part of myofibril assembly
Aspect: biological process
Evidence codes: IBA biological aspect of ancestor; IEA electronic annotation; IGI genetic interaction; IMP mutant phenotype

Genes annotated directly (19):
- klf1 (KLF transcription factor 1): involved in, IMP (occurs in cardiac muscle cell; part of animal organ regeneration) PMID:33833125
- lrrc39 (leucine rich repeat containing 39): acts upstream of or within, IMP PMID:20847312
- klhl41b (kelch like family member 41b): acts upstream of or within, IGI with ZFIN:ZDB-MRPHLNO-140213-5, ZFIN:ZDB-MRPHLNO-140213-7 PMID:24268659; IMP PMID:24268659
- smyd1a (SET and MYND domain containing 1a): acts upstream of or within, IGI with ZFIN:ZDB-MRPHLNO-060524-9, ZFIN:ZDB-MRPHLNO-140103-2 PMID:24466251; IMP PMID:29331378
- tln1 (talin 1): acts upstream of or within, IMP PMID:26310270
- flii (FLII actin remodeling protein): acts upstream of or within, IMP PMID:21554867
- ttn.1 (titin, tandem duplicate 1): involved in, IEA
- tnnt3a (troponin T type 3a (skeletal, fast)): acts upstream of or within, IGI with ZFIN:ZDB-MRPHLNO-110228-1, ZFIN:ZDB-MRPHLNO-110228-3, ZFIN:ZDB-MRPHLNO-110228-4 PMID:21245197; IMP PMID:21245197
- actn2b (actinin, alpha 2b): acts upstream of or within, IMP PMID:22253474; IMP PMID:22767232
- desma (desmin a): acts upstream of or within, IMP PMID:19800866
- cmlc1 (cardiac myosin light chain-1): acts upstream of or within, IMP PMID:18343897
- cbfb (core-binding factor subunit beta): acts upstream of or within, IMP PMID:20605922
- ppp2r3a (protein phosphatase 2, regulatory subunit B'', alpha): acts upstream of or within, IMP PMID:30481179
- klhl41a (kelch like family member 41a): acts upstream of or within, IGI with ZFIN:ZDB-MRPHLNO-140213-5, ZFIN:ZDB-MRPHLNO-140213-7 PMID:24268659; IMP PMID:24268659
- neb (nebulin): acts upstream of or within, IMP PMID:38493359
- orai1b (ORAI calcium release-activated calcium modulator 1b): acts upstream of or within, IMP PMID:22302996
- tnnt3b (troponin T type 3b (skeletal, fast)): acts upstream of or within, IGI with ZFIN:ZDB-MRPHLNO-110228-1, ZFIN:ZDB-MRPHLNO-110228-3, ZFIN:ZDB-MRPHLNO-110228-4 PMID:21245197; IMP PMID:21245197
- hs3st1l1 (heparan sulfate (glucosamine) 3-O-sulfotransferase 1-like1): acts upstream of or within, IMP PMID:24311987
- csrp3 (cysteine and glycine rich protein 3): acts upstream of or within, IMP PMID:19800866

Genes annotated directly: involved in, IBA (10):
- fhod3a (formin homology 2 domain containing 3a)
- fhod3b (formin homology 2 domain containing 3b)
- mybpc2a (myosin binding protein Ca)
- mybpc2b (myosin binding protein Cb)
- mybpha (myosin binding protein Ha)
- mylk3 (myosin light chain kinase 3)
- myom1a (myomesin 1a (skelemin))
- myom1b (myomesin 1b)
- myom2a (myomesin 2a)
- myoz1b (myozenin 1b)
